DCAF1 (Homo sapiens): relations recorded in MSigDB transcription factor motif sets

DCAF1 has its expression controlled by ELF1; ELK1; GTF3A; MAZ; MTF1; MYOD1; SP1; SPI1; STAT1; TCF3.